# altizide

Organism: Homo sapiens
Source: Probes & Drugs

Targets (5):
- AMPC: biochemical pActivity 5.25
- CYP3A4 (cytochrome P450 family 3 subfamily A member 4): biochemical pActivity 4.4
- HPGD (15-hydroxyprostaglandin dehydrogenase): biochemical pActivity 4.55
- KDM4E (lysine demethylase 4E): biochemical pActivity 4.4
- ATM (ATM serine/threonine kinase): biochemical pActivity 4.4
